# rixosome complex

Organism: Canis lupus familiaris
Source: Gene Ontology annotations
Aspect: cellular component
Evidence codes: IBA biological aspect of ancestor; IEA electronic annotation

A conserved RNA endonuclease complex required for spreading and epigenetic inheritance of heterochromatin. The rixosome contains six unique subunits: three structural subunits (Crb3, Rix1, and Ipi1) which form the core of the complex, and three catalytic subunits (the endonuclease Las1, the polynucleotide kinase Grc3, and the AAA-type ATPase Mdn1), which are involved in the processing of ribosomal RNA precursors. All subunits are essential for viability and are conserved from yeast to mammals, including humans.

Genes annotated directly (1):
- WDR18 (WD repeat domain 18): part of, IBA; IEA

Genes annotated directly: part of, IEA (4):
- MDN1 (midasin AAA ATPase 1)
- NOL9 (nucleolar protein 9)
- SENP3 (SUMO specific peptidase 3)
- TEX10 (testis expressed 10)

Identifier: GO:0120330
Parent terms: is a endoribonuclease complex
